# vestibulocochlear nerve formation (GO:0021650)

Organism: Mus musculus
Source: miEAA, GO Annotations indirect mature

microRNAs (29):
mmu-miR-129-5p, mmu-miR-15a-5p, mmu-miR-15b-5p, mmu-miR-16-5p, mmu-miR-1907, mmu-miR-195a-5p, mmu-miR-1962, mmu-miR-297b-3p, mmu-miR-3059-5p, mmu-miR-322-5p, mmu-miR-323-3p, mmu-miR-335-3p, mmu-miR-344g-3p, mmu-miR-345-3p, mmu-miR-3470a, mmu-miR-411-5p, mmu-miR-466a-3p, mmu-miR-466d-3p, mmu-miR-466e-3p, mmu-miR-466n-3p, mmu-miR-467g, mmu-miR-485-5p, mmu-miR-497a-5p, mmu-miR-503-5p, mmu-miR-669f-3p,
mmu-miR-669m-3p, mmu-miR-712-5p, mmu-miR-760-3p, mmu-miR-879-5p
